# ETS1 (human) (part 1 of 2)

Organism: Homo sapiens
Source: Enrichr library TRANSFAC and JASPAR PWMs
Set type: genes with a predicted binding motif of a transcription factor near the promoter
Resource: http://jaspar.genereg.net/html/DOWNLOAD/

Genes (4822):
SEPTIN9, AADACL2, AADAT, AAGAB, AAMDC, AANAT, AARS1, AASDH, AASS, ABCA11P, ABCA12, ABCA2, ABCB6, ABCB8, ABCB9, ABCC12, ABCC3, ABHD11, ABHD17B, ABHD6, ABR, ABT1, ABTB3, ACAA1, ACACA,
ACACB, ACAD8, ACADS, ACBD5, ACE, ACER3, ACKR1, ACKR4, ACOT1, ACOT13, ACOT7, ACOT8, ACP3, ACP5, ACP7, ACSBG1, ACSF3, ACSL5, ACSS1, ACSS3, ACTA2, ACTC1, ACTG2, ACTL7A, ACTL9,
ACTMAP, ACTN1, ACTN4, ACTR3B, ACTR3C, ACTRT2, ADA2, ADAD1, ADAM9, ADAMTS1, ADAMTS4, ADAR, ADARB2, ADARB2-AS1, ADAT2, ADCY10, ADCY3, ADCY5, ADCY6, ADCY7, ADCY8, ADCYAP1, ADCYAP1R1, ADD2, ADD3,
ADGRB1, ADGRB2, ADGRF1, ADGRF3, ADGRG2, ADGRL1, ADH4, ADIG, ADM, ADPGK, ADRA1A, ADRA1D, ADSL, AEBP2, AFAP1L2, AFF2, AFF4, AFG3L1P, AFMID, AGAP1, AGGF1, AGL, AGPAT1, AGPAT2, AGPAT3,
AGPS, AGTR1, AGXT, AHCYL2, AHSA1, AIDA, AIF1, AIF1L, AIFM1, AIFM2, AIFM3, AIMP1, AIRIM, AJAP1, AK4, AKAP13, AKAP4, AKAP5, AKAP7, AKAP8, AKR1B1, AKR1D1, AKT1, AKT1S1, ALDH18A1,
ALDH1A1, ALDH1A2, ALDH1L1, ALDH1L2, ALDH3A1, ALDH3B2, ALDH4A1, ALG1, ALG14, ALLC, ALMS1, ALOX12P2, ALOX5AP, ALPI, AMBN, AMDHD1, AMH, AMIGO1, AMIGO2, AMMECR1L, AMOT, AMOTL1, AMPD2, AMPD3, AMT,
AMY1A, AMY1B, AMZ2, ANAPC13, ANAPC5, ANGPT2, ANGPTL4, ANK3, ANKFY1, ANKH, ANKRD13A, ANKRD18A, ANKRD20A11P, ANKRD28, ANKRD29, ANKRD30B, ANKRD34C, ANKRD44, ANKZF1, ANO2, ANO3, ANO5, ANPEP, ANTXR1, ANXA4,
AOC3, AP1G1, AP1G2, AP2A2, AP4S1, APBA1, APBB3, APH1A, APOBEC3D, APOBEC3G, APOBR, APOC2, APOE, APOH, APOL2, APOL3, APOOL, APP, APPL1, AQP1, ARAP1, ARF4, ARFGAP2, ARFIP1, ARFRP1,
ARGLU1, ARHGAP10, ARHGAP11A, ARHGAP15, ARHGAP17, ARHGAP18, ARHGAP24, ARHGAP27P1, ARHGAP29, ARHGAP30, ARHGAP32, ARHGAP33, ARHGAP35, ARHGAP5-AS1, ARHGAP9, ARHGEF1, ARHGEF10L, ARHGEF12, ARHGEF16, ARHGEF19, ARHGEF2, ARHGEF3, ARHGEF7, ARHGEF9, ARID3B,
ARID4B, ARID5B, ARL13B, ARL14EP, ARL3, ARL4C, ARL6, ARL9, ARMC10, ARMC5, ARMCX3, ARMCX5-GPRASP2, ARPC1B, ARPP19, ARPP21, ARR3, ARRDC3, ARRDC5, ARSH, ART1, ART4, ARTN, ASAH1, ASB10, ASB16-AS1,
ASCC1, ASCL1, ASCL3, ASF1A, ASIC1, ASMT, ASPDH, ASPHD1, ATF2, ATF4, ATF7, ATG16L1, ATG2B, ATG4C, ATIC, ATM, ATN1, ATOSB, ATP10A, ATP11A, ATP11B, ATP1A2, ATP23, ATP2A2, ATP2A3,
ATP2B2, ATP2B4, ATP2C1, ATP5F1B, ATP5MC2, ATP5ME, ATP5MG, ATP6V0A1, ATP6V0A2, ATP6V0C, ATP6V0E2, ATP6V1B2, ATP6V1E2, ATP6V1G1, ATP6V1G2-DDX39B, ATP6V1G3, ATP7B, ATP8A1, ATP8A2, ATP8B2, ATP9A, ATR, ATRN, ATXN7, ATXN7L2,
ATXN7L3B, AUH, AURKAIP1, AURKB, AVPR2, B3GALNT2, B3GALT1, B3GLCT, B4GALNT1, B4GALT1, B4GALT2, B4GALT3, B4GALT6, BAAT, BABAM2, BACE1, BACE1-AS, BACH1, BAG1, BAG4, BAHD1, BAIAP2, BAIAP2L1, BAIAP3, BANF1,
BARHL1, BBS10, BCAP29, BCAR1, BCAR4, BCL2A1, BCL2L1, BCL6, BCORL1, BCYRN1, BDNF, BEST3, BEX5, BHLHA9, BHLHE22, BHLHE23, BICC1, BICDL2, BIN1, BIN3, BIRC6, BLCAP, BLMH, BLOC1S2, BLTP2,
BLTP3B, BMAL1, BMERB1, BMP1, BMP4, BMP5, BMP7, BMPR1A, BMPR2, BOC, BOD1L1, BOLA3, BOLL, BOP1, BPGM, BPIFA1, BPIFB2, BPIFB4, BPIFB6, BPY2, BPY2B, BPY2C, BRCA1, BRCC3, BRD2,
BRD3, BRD7, BRDT, BRIX1, BROX, BSN, BSND, BSX, BTBD19, BTBD7, BTC, BTF3L4, BTG3, BTG4, BTNL3, BTNL9, BUD13, C10orf71, C11orf16, C11orf21, C11orf40, C11orf42, C14orf119, C14orf132, C14ORF184,
C15orf40, C16orf46, C17orf67, C17orf75, C19orf25, C19orf53, C19orf73, C1GALT1C1, C1orf198, C1orf210, C1orf50, C1orf56, C1orf87, C1QL2, C1QTNF9B, C1R, C1RL, C2, C20orf203, C20orf204, C22orf23, C22orf31, C2CD3, C2CD4C, C2orf76,
C3orf36, C3orf52, C3orf70, C3P1, C4BPB, C4orf46, C6orf118, C6orf47, C6orf58, C7orf57, C8G, C9orf152, CA13, CA2, CA6, CABP7, CACFD1, CACNA1B, CACNA1C, CACNA1E, CACNA1S, CACNA2D2, CACNB2, CACNB4, CACNG5,
CADM4, CADPS2, CALB2, CALHM6, CALM3, CALML5, CALU, CAMK2A, CAMK2G, CAMK2N1, CAMKK1, CAMSAP1, CANX, CAP1, CAP2, CAPN13, CAPN3, CAPSL, CARD11, CARINH, CASC16, CASC3, CASD1, CASK, CASKIN1,
CASKIN2, CASP2, CASP4, CASP7, CASP9, CAST, CASTOR1, CASTOR3P, CASZ1, CATSPERG, CATSPERT, CATSPERZ, CAV1, CBFA2T2, CBLB, CBX1, CBX2, CBX4, CBX5, CBY2, CBY3, CCAR1, CCDC102B, CCDC12, CCDC120,
CCDC13, CCDC137, CCDC138, CCDC142, CCDC144NL, CCDC146, CCDC157, CCDC158, CCDC159, CCDC162P, CCDC174, CCDC18, CCDC190, CCDC198, CCDC28B, CCDC42, CCDC43, CCDC50, CCDC51, CCDC59, CCDC62, CCDC66, CCDC68, CCDC7, CCDC71,
CCDC78, CCDC82, CCDC90B, CCDC92, CCDC93, CCDC97, CCHCR1, CCL11, CCL13, CCL2, CCL26, CCL27, CCL8, CCM2, CCN3, CCN6, CCNA1, CCNB1IP1, CCND1, CCND3, CCNE1, CCNG2, CCNI2, CCNJ, CCNL2,
CCNO, CCNQ, CCNY, CCNYL1, CCR6, CCS, CCSER1, CCT6B, CCT8, CD163, CD163L1, CD2, CD200, CD22, CD226, CD244, CD276, CD2BP2, CD300LF, CD36, CD40LG, CD47, CD48, CD52, CD53,
CD55, CD6, CD74, CD86, CD8A, CDA, CDC123, CDC14C, CDC16, CDC37, CDC40, CDC73, CDCA7L, CDH11, CDH8, CDHR2, CDIN1, CDK1, CDK11A, CDK11B, CDK12, CDK19, CDK3, CDK5, CDK5RAP3,
CDK9, CDKN1A, CDKN2A, CDKN2A-AS1, CDKN2B-AS1, CDRT15P3, CDS2, CDV3, CDX2, CDY1, CDY1B, CDYL, CEACAM1, CEACAM19, CEACAM20, CEACAM4, CEBPE, CEBPG, CELA2A, CELA2B, CELA3B, CELF1, CELF4, CELSR2, CELSR3,
CEMIP2, CENPH, CENPM, CENPO, CENPP, CENPS, CENPS-CORT, CENPU, CEP15, CEP162, CEP19, CEP43, CER1, CERK, CERS6, CERT1, CES5A, CETP, CFAP20, CFAP206, CFAP210, CFAP43, CFAP77, CFAP97, CFB,
CFHR2, CFI, CFLAR, CFP, CGAS, CH25H, CHAC2, CHAF1A, CHAT, CHCHD3, CHCT1, CHD4, CHD5, CHI3L1, CHI3L2, CHIC2, CHMP1A, CHMP5, CHN1, CHPF, CHRD, CHRM2, CHRNA5, CHRNA9, CHST2,
CHST6, CHTF18, CHTF8, CHTOP, CHUK, CIAO3, CIITA, CILP2, CIMAP2, CIMIP1, CIMIP5, CINP, CISD2, CITED1, CITED2, CITED4, CKAP4, CLC, CLCF1, CLCN1, CLCN2, CLCN5, CLCNKB, CLDN14, CLDN15,
CLDN16, CLDN17, CLDN18, CLDN19, CLDN2, CLDN20, CLDN22, CLDN5, CLDND2, CLEC18C, CLEC1B, CLEC4A, CLEC9A, CLIC3, CLIC4, CLIP2, CLIP3, CLK3, CLTC, CLUL1, CLYBL, CMA1, CMBL, CMC1, CMKLR1,
CMSS1, CMTM5, CMTM8, CNBD1, CNDP1, CNIH4, CNN2, CNNM2, CNOT10, CNOT12, CNOT2, CNOT8, CNPY1, CNPY2, CNRIP1, CNTRL, CNTROB, COA1, COA7, COA8, COIL, COL11A2, COL15A1, COL18A1, COL21A1,
COL27A1, COL2A1, COL3A1, COL4A3, COL4A6, COL5A3, COL6A3, COL9A1, COL9A2, COLQ, COMP, COPA, COPG1, COPG2, COPS3, COQ2, COQ9, CORO2B, COX11, COX15, COX6B2, CPA3, CPB1, CPB2, CPEB3,
CPNE1, CPNE2, CPNE3, CPNE7, CPSF3, CPSF4, CPXCR1, CPXM2, CR2, CRACD, CRBN, CRCT1, CREB1, CREB3L4, CREBZF, CREG1, CRHR1, CRHR2, CRKL, CRTC2, CRYBA1, CRYBG1, CRYZL1, CSAD, CSF1,
CSF1R, CSF2RB, CSGALNACT1, CSMD1, CSMD2, CSMD3, CSN1S1, CSNK1A1L, CSNK1A1P1, CSNK1D, CSNK1E, CSNK1G1, CSNK2A1, CSRNP2, CSRP1, CST11, CST7, CSTF2T, CSTL1, CT45A6, CT55, CT62, CTAG2, CTCF, CTCFL,
CTDSP1, CTHRC1, CTLA4, CTNNA3, CTNNAL1, CTNND1, CTPS2, CTRC, CTSG, CTSW, CTTNBP2, CTU2, CTXN3, CUL2, CUL4A, CUL4B, CUL7, CUX1, CWF19L1, CXCL13, CXCL17, CXCL2, CXCR2, CXCR4, CYB561D1,
CYB561D2, CYB5D2, CYB5R2, CYC1, CYLC2, CYP11B1, CYP11B2, CYP1A2, CYP21A2, CYP26C1, CYP2C9, CYP2U1, CYP4B1, CYP4F11, CYP4F22, CYP4F8, CYP4V2, CYP4Z1, CYREN, CYRIA, D2HGDH, DAB2IP, DAGLB, DALRD3, DAOA,
DAPK1, DAW1, DAXX, DAZL, DBF4B, DBNDD2, DCAF1, DCAF11, DCAF12, DCAF4, DCC, DCHS2, DCLK2, DCLK3, DCLRE1A, DCST1, DCTD, DCTN2, DCTN5, DCUN1D5, DDB2, DDC, DDHD1, DDHD2, DDI2,
DDR1, DDR2, DDX1, DDX19A, DDX20, DDX23, DDX39B, DDX4, DDX43, DDX46, DDX51, DDX56, DEFB103A, DEFB104A, DEFB104B, DEFB109A, DEFB109B, DEFB121, DEFB123, DEFB125, DEFB128, DEFB131A, DEFB132, DEFB133, DEFB4A,
DEFT1P, DEFT1P2, DEK, DENND2B, DENR, DEPDC5, DEPTOR, DERL3, DES, DET1, DEXI, DGKD, DGKE, DGKH, DGKI, DHCR24, DHDDS, DHFR2, DHH, DHPS, DHRS1, DHRS4, DHRS4-AS1, DHRS7B, DHX29,
DHX34, DHX36, DHX58, DHX8, DHX9, DIDO1, DIO2, DIO3OS, DIP2A, DIPK2B, DKC1, DKFZp451B082, DKK1, DKK3, DLGAP1, DLGAP2, DLGAP4, DLST, DMBT1, DMXL2, DNAAF11, DNAAF4-CCPG1, DNAAF5, DNAH6, DNAJA4,
DNAJB1, DNAJB4, DNAJB7, DNAJB8, DNAJC10, DNAJC16, DNAJC22, DNAJC3, DNAJC4, DNAJC9, DNAL1, DNASE1L1, DNASE2, DNASE2B, DNM3, DNMT3B, DOC2A, DOCK1, DOCK10, DOCK4, DOCK5, DOHH, DOK3, DOLPP1, DOP1B,
DPCD, DPH7, DPM1, DPP10, DPY19L2P1, DPYSL2, DPYSL3, DPYSL4, DRAXIN, DRC1, DRC10, DRC8, DRC9, DRG1, DRG2, DSCAM, DSCAML1, DSCR8, DSG2, DSN1, DSPP, DST, DTNB, DTX3, DUOX2,
DUSP11, DUSP12, DUSP15, DUSP16, DUSP18, DUSP4, DUSP5, DUT, DYNC1H1, DYNC1LI1, DYNLRB1, DYNLT1, DYNLT2B, DYNLT3, DZANK1, DZIP1L, E2F2, E2F5, ECE1, ECE2, ECHDC1, ECHS1, ECSIT, EDA2R, EDAR,
EDN2, EDN3, EDNRB, EEF1A1, EEF2KMT, EFCAB11, EFCAB14, EFEMP2, EFHD2, EFNA1, EFNA4, EFNB2, EFR3B, EGFLAM, EGR3, EGR4, EHMT1, EHMT2, EIF1AD, EIF1B, EIF2AK2, EIF2B1, EIF2D, EIF3B, EIF3M,
EIF4ENIF1, EIF4G3, EIF5, ELAPOR2, ELAVL3, ELF1, ELL, ELL2, ELMO2, ELOB, ELP2, ELP3, EMC2, EMD, EML1, EML3, EMP2, ENAH, ENG, ENOX2, ENPP2, ENPP3, ENPP5, ENTHD1, ENTPD2,
ENTPD3, ENTREP1, EPB41, EPB41L3, EPB41L5, EPC2, EPG5, EPGN, EPHA1, EPHA6, EPHX2, EPM2A, EPN1, EPN3, EPPK1, EPR1, EPS15, EPS8L1, EPS8L2, EPS8L3, EPX, EPYC, ERBB3, ERC2, ERC2-IT1,
ERCC1, ERCC4, ERCC6L2-AS1, ERG, ERG28, ERI1, ERI2, ERICH5, ERMP1, ERO1B, ESS2, ETS1, ETS2, ETV4, ETV5, ETV7, EVA1C, EVI2A, EVX2, EWSAT1, EXD2, EXO1, EXOC1, EXOC3-AS1, EXOC6B,
EXOSC1, EXOSC3, EXOSC6, EXT2, EXTL3, EYA1, EZH2, EZR, F10, F13A1, F2RL3, F3, F5, F8A1, F8A2, F8A3, FAAP24, FABP1, FABP3, FABP5, FABP6, FAF2, FAH, FAM106A, FAM117A,
FAM117B, FAM124B, FAM131A, FAM131B, FAM135B, FAM149A, FAM153CP, FAM168A, FAM169A, FAM178B, FAM184A, FAM186B, FAM194C, FAM217B, FAM224A, FAM225A, FAM225B, FAM234B, FAM47A, FAM47B, FAM47C, FAM50B, FAM66A, FAM66B, FAM66C,
FAM66D, FAM66E, FAM76A, FAM76B, FAM86B1, FAM86DP, FAM8A1, FAM90A10, FAM90A18, FAM90A19, FAM90A7, FAM90A8, FAM90A9, FAM99A, FAM9A, FANCF, FAR1, FAR2, FARSB, FASN, FASTKD5, FAT1, FAT2, FAT3, FAT4,
FAXC, FBLN1, FBN2, FBN3, FBXL18, FBXL19-AS1, FBXL5, FBXL6, FBXO2, FBXO24, FBXO31, FBXO36, FBXO4, FBXO40, FBXO46, FBXW11, FBXW4, FBXW5, FBXW7, FBXW8, FCER2, FCGBP, FCGR1A, FCGR1BP, FCGR1CP,
FCGR3A, FCHO1, FCRL2, FDCSP, FDPS, FDX1, FDXR, FEM1B, FEZF2, FFAR3, FGF12, FGF13, FGF17, FGF4, FGF8, FGF9, FGFR2, FGFR4, FGFRL1, FGG, FHL1, FIBCD1, FKBP1AP1, FKBP1B, FKBP4,
FKBP7, FKBP9P1, FKBPL, FKRP, FLCN, FLG, FLI1, FLJ13439, FLJ20518, FLJ33065, FLJ35946, FLJ37201, FLJ43390, FLJ44635, FLJ45079, FLJ90757, FLOT1, FLRT2, FLVCR1, FMO6P, FMO9P, FN1, FNBP1, FNBP1L, FNDC3A,
FNIP2, FNTB, FOCAD, FOLR3, FOS, FOXA1, FOXA2, FOXC1, FOXD2-AS1, FOXD4L1, FOXD4L6, FOXJ3, FOXL1, FOXL2, FOXL2NB, FOXN2, FOXO3, FOXS1, FPR2, FREM1, FRG2C, FRMD1, FRMD8, FRMPD1, FRS3,
FRZB, FSCB, FSTL4, FUNDC2P2, FUS, FUT2, FXYD6, FYB1, FYTTD1, FZD4, FZD7, G0S2, G2E3, G6PC1, G6PC3, GAA, GABARAPL1, GABBR1, GABBR2, GABPB1, GABPB1-IT1, GABRA1, GABRA4, GABRB2, GABRB3,
GABRG1, GABRP, GABRR1, GABRR2, GAD1, GADD45G, GAGE1, GAGE12C, GAGE12D, GAGE12E, GAGE12G, GAGE12H, GAGE12J, GAGE2A, GAGE2D, GALNT3, GALNT4, GALNT5, GALNT6, GALNTL5, GALR3, GALT, GAMT, GAR1, GARIN5A,
GARIN6, GART, GAS2, GAS2L3, GAS5, GAS6, GAS7, GATA3, GATA4, GATA6, GATAD2B, GATC, GATD3, GBA1, GBE1, GBP5, GCC2, GCDH, GCGR, GCHFR, GCN1, GCNA, GCSAML, GDA, GDAP1L1,
GDAP2, GDF11, GDF15, GDF2, GDF3, GDF9, GDPD4, GEMIN4, GEMIN5, GEMIN7, GFI1, GFM2, GFPT2, GFRA3, GGA3, GGACT, GGT1, GGT5, GHITM, GHR, GIMAP2, GINM1, GIPC3, GIT1, GJB6,
GJD2, GK2, GLA, GLDC, GLMN, GLMP, GLRA1, GLRA4, GLRX, GLRX2, GLRX3, GLS2, GLT1D1, GLTPD2, GLUD1, GLYCTK, GLYR1, GMDS, GMFG, GML, GMPPB, GMPR, GNA13, GNAI2, GNAL,
GNB4, GNG10, GNG11, GNG12, GNG7, GNL1, GNL2, GNPAT, GNPTAB, GNRHR2, GOLGA6L9, GOLGA7, GOLGA7B, GOLGA8CP, GOLGA8DP, GOLGA8EP, GOLGA8F, GOLGA8G, GOLIM4, GOPC, GP2, GPALPP1, GPANK1, GPAT2, GPAT3,
GPATCH2L, GPBAR1, GPBP1, GPBP1L1, GPC1, GPC4, GPCPD1, GPD2, GPER1, GPHN, GPHRB, GPI, GPN1, GPN3, GPR108, GPR135, GPR137, GPR137B, GPR143, GPR148, GPR15, GPR157, GPR15LG, GPR161, GPR162,
GPR18, GPR183, GPR20, GPR34, GPR35, GPR39, GPR55, GPR75, GPR75-ASB3, GPR78, GPR87, GPRASP1, GPRC5B, GPRC5C, GPS2, GPSM1, GPT, GPX1, GPX2, GPX3, GRAMD1A, GRAMD2B, GRAMD4, GRB14, GRB2,
GRB7, GREB1, GRHL1, GRHL3, GRIA2, GRID1, GRIK3, GRIK5, GRIN2A, GRIN3A, GRIP1, GRK1, GRK5, GRM3, GRN, GRTP1, GRXCR2, GSDMB, GSDMC, GSDMD, GSE1, GSG1, GSG1L, GSK3B, GSS,
GSTK1, GSTM4, GSTP1, GSX1, GTF2B, GTF2F1, GTF2F2, GTF2H2, GTF2H2B, GTF2H2C, GTF2H2C_2, GTF2IRD1, GTF2IRD2, GTF2IRD2B, GTPBP3, GTPBP6, GUCA1C, GUF1, GUK1, GYPB, GYPE, GYS1, GZMH, H1-1, H1-10,
H1-7, H2AC12, H2AC18, H2AC19, H2AC21, H2AC4, H2AZ1, H2BC12, H2BC13, H2BC21, H2BC26, H2BW1, H3-4, H3C11, H3C6, H3C7, H4C13, H4C14, H4C16, H4C5, H4C9, HAAO, HABP2, HACD4, HAGHL,
HAMP, HAND2, HAPSTR1, HARBI1, HAUS6, HAVCR1, HBA1, HBBP1, HBP1, HBQ1, HCG11, HCG22, HCG26, HCG2P7, HCG4B, HCN1, HCN4, HCP5, HCRTR1, HDAC3, HDAC7, HDAC9, HDGFL2, HEATR5B, HEBP1,
HEMK2, HENMT1, HEPACAM, HEPH, HES3, HES5, HES6, HEXA, HEXIM1, HEY2, HEYL, HGC6.3, HHATL, HHLA2, HIBADH, HIGD1A, HIGD1B, HIGD2A, HIGD2B, HIKESHI, HILPDA, HINT1, HINT2, HINT3, HK1,
HLA-C, HLA-DMB, HLA-DPB2, HLA-DQB2, HLA-DRB3, HLA-E, HMBOX1, HMCN1, HMG20A, HMG20B, HMGCS1, HMGN2P46, HMX2, HNF4A, HNRNPA0, HNRNPA1, HNRNPA1L2, HNRNPC, HNRNPCL1, HNRNPH2, HNRNPLL, HOMER1, HORMAD1, HOTAIR, HOXA1,
HOXA10, HOXA10-HOXA9, HOXA11, HOXA9, HOXB5, HOXC11, HOXC4, HOXC5, HOXC8, HOXD12, HOXD9, HP1BP3, HPD, HPDL, HPGD, HPS1, HPX, HRG, HRH2, HS3ST1, HS6ST3, HSD17B10, HSD17B2, HSF2BP, HSP90AA4P,
HSP90AB1, HSP90AB4P, HSP90B1, HSPB6, HSPD1, HTATIP2, HTR1B, HTR3A, HTR7, HTRA2, HYAL3, HYPK, ICA1, ICAM3, ICE2, ICOS, ID2, ID3, IDH1, IDI1, IDNK, IFI35, IFI44L, IFIT2, IFITM2,
IFITM3, IFNA14, IFNA5, IFNA7, IFNB1, IFNGR1, IFNLR1, IFRD1, IFT122, IFT27, IFT57, IFT81, IGDCC4, IGF1, IGF2BP2-AS1, IGF2BP3, IGIP, IGSF11, IGSF21, IGSF6, IGSF9B, IKBKB, IL10, IL11RA, IL12B,
IL12RB2, IL13RA1, IL15, IL16, IL17A, IL17RE, IL18RAP, IL1R1, IL1R2, IL1RN, IL2, IL20RA, IL20RB, IL24, IL31RA, IL36R, IL37, IL38, IL4I1, IL5RA, IL9, ILDR2, ILF3, ILK, ILRUN,
IMP3, IMP4, IMPDH2, IMPG1, INAFM1, INAVA, INCA1, ING1, ING4, INO80B, INO80B-WBP1, INPP5D, INPP5E, INPP5J, INS, INSIG2, INSL3, INSL4, INSM1, INTS11, INTS13, INTS14, INTS3, INTS6, INTS8,
IP6K1, IPCEF1, IPO7, IPO9, IQCN, IQGAP3, IQSEC1, IRAG1, IRAK1BP1, IRAK3, IRF2, IRF3, IRF5, IRF9, IRGC, IRS1, IRX1, IRX5, ISCA2, ISCU, ISLR, ISM2, ISOC2, ISYNA1, ITFG2,
ITGA2, ITGA4, ITGA6, ITGA7, ITGAV, ITGAX, ITGB2, ITGBL1, ITIH1, ITIH3, ITIH5, ITIH6, ITLN2, ITPK1, ITPKA, ITPR1, ITPR2, ITPRIP, ITPRIPL1, ITSN2, IZUMO2, JADE3, JAG2, JAGN1, JAKMIP2,
JARID2, JKAMP, JMJD6, JOSD2, JPH2, JPT1, JUNB, JUP, KANSL1, KANSL2, KAT6B, KATNAL2, KBTBD12, KCNA3, KCNA5, KCNA7, KCNAB2, KCNC2, KCND3, KCNE1, KCNE2, KCNH2, KCNH5, KCNIP4, KCNJ16,
KCNJ5-AS1, KCNJ6, KCNK1, KCNK10, KCNK2, KCNN2, KCNQ1OT1, KCNRG, KCNS1, KCNU1, KCNV2, KCTD10, KCTD13, KCTD18, KCTD9, KDELR3, KDM3B, KDM4C, KDM4D, KDM8, KEAP1, KHDC1, KHDRBS3, KHSRP, KIAA0232,
KIAA0408, KIAA0513, KIAA0586, KIAA1549L, KIAA1671, KIDINS220, KIF15, KIF18A, KIF18B, KIF21B, KIF24, KIF2C, KIF5C, KIFAP3, KIFC3, KIN, KIR2DL1, KIR2DL2, KIR2DL3, KIR3DL3, KIRREL2, KLC1, KLC4, KLF1, KLF10,
KLF11, KLF4, KLF8, KLHDC10, KLHDC4, KLHL13, KLHL22, KLHL25, KLHL27, KLHL28, KLHL33, KLHL36, KLK6, KLK7, KLK8, KLKB1, KLRF2, KMT2E, KMT5C, KNCN, KNDC1, KNG1, KPNA4, KRABD4, KRAS,
KREMEN2, KRT1, KRT13, KRT14, KRT15, KRT28, KRT35, KRT74, KRT75, KRT78, KRT85, KRTAP10-11, KRTAP12-1, KRTAP19-8, KRTAP21-1, KRTAP22-1, KRTAP24-1, KRTAP25-1, KRTAP26-1, KRTAP5-2, KRTAP5-4, KRTAP5-5, KRTAP6-1, KRTAP6-3, KRTAP9-4,
KRTAP9-8, KRTDAP, KTI12, L3MBTL3, L3MBTL4, LACTB2, LALBA, LAMA1, LAMA5, LAMB3, LAMC3, LANCL1, LANCL3, LAPTM5, LARS1, LATS2, LAX1, LBH, LBP, LBR, LCE1C, LCE2A, LCE2D, LCE3D, LCE4A,
LCN1, LCN15, LCORL, LDAF1, LDB1, LDB2, LDHA, LDHAL6A, LDHB, LECT2, LEF1, LEFTY1, LEMD2, LEMD3, LENG1, LEP, LEPROT, LEPROTL1, LETM2, LGALS13, LGALS3BP, LGALS7B, LGALS8, LGI2, LGMN,
LGR5, LHFPL6, LHPP, LHX2, LHX8, LHX9, LIFR, LILRB1, LILRB4, LIMA1, LIMCH1, LIMK1, LIMS1, LIMS2, LIN28B, LIN37, LIN7A, LIN7C, LINC00114, LINC00160, LINC00161, LINC00226, LINC00244, LINC00272, LINC00290,
LINC00320, LINC00482, LINC00515, LINC00526, LINC00685, LINC00891, LINC01235, LINC01433, LINC01465, LINC01600, LINC02210, LINC02860, LINC02870, LINC02872, LINC02903, LINGO1, LINGO4, LIPF, LIPT1, LIX1, LKAAEAR1, LLGL2, LMBR1, LMBRD2, LMNTD1,
LMNTD2, LMO1, LMO2, LMO3, LMO7, LMTK2, LMX1A, LMX1B, LNX2, LOC100128292, LOC100128361, LOC100128788, LOC100128811, LOC100128977, LOC100129138, LOC100129148, LOC100129269, LOC100129316, LOC100129387, LOC100129427, LOC100130015, LOC100130275, LOC100130705, LOC100130827, LOC100131138,
LOC100131244, LOC100132215, LOC100132526, LOC100132707, LOC100132724, LOC100132741, LOC100132832, LOC100133050, LOC100133920, LOC100144603, LOC100190938, LOC100216001, LOC100240734, LOC100268168, LOC100271722, LOC100271874, LOC100272146, LOC100272217, LOC100286979, LOC100287216, LOC100287632, LOC100288797, LOC100289019, LOC100302401, LOC100303749,
LOC100310782, LOC100329135, LOC100499405, LOC100499489, LOC100500938, LOC100505503, LOC100505876, LOC100505964, LOC100506421, LOC100507524, LOC100507582, LOC100526820, LOC139201, LOC146481, LOC148413, LOC148696, LOC149620, LOC150776, LOC151658, LOC158696, LOC168474, LOC201651, LOC220906, LOC220930, LOC254128,
LOC255411, LOC283033, LOC283104, LOC283299, LOC283332, LOC283404, LOC283856, LOC283914, LOC284215, LOC284276, LOC284294, LOC284661, LOC284749, LOC285326, LOC285375, LOC285419, LOC285441, LOC285484, LOC285692, LOC285954, LOC285972, LOC286186, LOC286238, LOC338864, LOC339290,
LOC339751, LOC339788, LOC339807, LOC340074, LOC340508, LOC342918, LOC348021, LOC348840, LOC349408, LOC386758, LOC387646, LOC388630, LOC390858, LOC400027, LOC400236, LOC400643, LOC400931, LOC400958, LOC401242, LOC401321, LOC402160, LOC404266, LOC415056, LOC440028, LOC440040,
LOC440131, LOC440173, LOC440297, LOC440518, LOC440563, LOC440600, LOC441617, LOC441869, LOC442497, LOC493754, LOC541471, LOC55908, LOC619207, LOC642236, LOC642345, LOC642826, LOC642924, LOC643406, LOC643733, LOC644172, LOC644936, LOC645212, LOC646168, LOC646627, LOC646903,
LOC647107, LOC648691, LOC650293, LOC653075, LOC654433, LOC723972, LOC727677, LOC727924, LOC728323, LOC728377, LOC728606, LOC728613, LOC728855, LOC729234, LOC730441, LOC731789, LOC90784, LOC92249, LOX, LOXL3, LPA, LPAR3, LPAR5, LPAR6, LPGAT1,
LPIN2, LPL, LPP, LRATD1, LRBA, LRCH3, LRFN1, LRFN2, LRFN4, LRIT2, LRIT3, LRMDA, LRP5, LRP8, LRRC19, LRRC2, LRRC23, LRRC39, LRRC3B, LRRC42, LRRC4B, LRRC58, LRRC69, LRRC7, LRRC74A,
LRRC8C-DT, LRRC8D, LRRFIP1, LRRFIP2, LRRN1, LRRTM2, LRRTM3, LRSAM1, LSAMP, LSM12, LSM2, LTAP1, LTBP3, LTBR, LTF, LTV1, LUC7L, LUC7L2, LUZP4, LY6G6D, LY9, LYL1, LYN, LYPD2, LYPD6,
LYRM7, LYZL4, LZTS2, LZTS3, M6PR, MACO1, MACROD2, MACROH2A1, MAD2L1, MAD2L1BP, MAD2L2, MAF, MAFF, MAFIP, MAG, MAGEA11, MAGEA12, MAGEA2B, MAGEA3, MAGEA5P, MAGEA6, MAGEA8, MAGEC2, MAGED1, MAGED2,
MAGED4B, MAGOHB, MAGT1, MALT1, MAMSTR, MAN1A1, MAN2A1, MAN2B1, MANEAL, MAP1S, MAP2K3, MAP3K1, MAP3K14, MAP3K2, MAP3K21, MAP3K5, MAP4K4, MAP7, MAP9, MAPK14, MAPRE2, MARCHF1, MARCHF10, MARCHF6, MARCO,
MARS1, MARVELD1, MARVELD2, MAS1, MAST4, MAT2B, MATR3, MAX, MBD1, MBD3L1, MBD4, MBL2, MBLAC1, MBLAC2, MCAM, MCCD1, MCFD2, MCM2, MCM4, MCM9, MCTP1, MCTS1, MDFI, MDH2, MDK,
MDM2, MECP2, MED1, MED24, MED27, MED30, MED4, MED7, MEF2C, MEF2D, MEGF9, MEI1, MELTF, MEN1, MEOX2, MEPCE, MEPE, MESP1, METTL16, MEX3B, MFAP4, MFSD11, MGAT1, MGAT5, MGAT5B
